# superoxide anion generation (GO:0042554)

Organism: Rattus norvegicus
Source: miEAA, GO Annotations indirect mature

microRNAs (4):
- rno-miR-1-3p
- rno-miR-145-5p
- rno-miR-25-3p
- rno-miR-92b-3p
